Relations of Homo sapiens LEPROT in MSigDB transcription factor motif sets, through Pathway Commons

LEPROT has its expression controlled by CDX2; ELK1; GATA6; SP1.